GO term: mRNA 5'-UTR binding
Species: Drosophila melanogaster
Database: Gene Ontology annotations
Description: Binding to an mRNA molecule at its 5' untranslated region.
Identifier: GO:0048027
Synonyms: mRNA 5' UTR binding
Parent terms: is a mRNA binding
Aspect: molecular function
Evidence codes: IDA direct assay; IMP mutant phenotype; IPI physical interaction; TAS traceable author statement

Genes annotated directly (8):
- DENR (Density regulated protein): enables, IDA (has input mbc; has input InR; part of positive regulation of insulin receptor signaling pathway; has input EcR; part of positive regulation of ecdysone receptor signaling pathway) PMID:25043021
- how (held out wings): enables, IDA (has input msl-2) PMID:23788626
- Hrb27C (Heterogeneous nuclear ribonucleoprotein at 27C): enables, TAS PMID:11700288
- Hrb98DE (Heterogeneous nuclear ribonucleoprotein at 98DE): enables, IDA PMID:22453833
- larp (La related protein): enables, IDA PMID:35413237
- nocte (no circadian temperature entrainment): enables, IMP (has input gl; part of translation reinitiation) PMID:38000373
- Sxl (Sex lethal): enables, IDA PMID:12769862; IDA PMID:16122421; IPI with msl-2 PMID:16452508; IDA (has input msl-2) PMID:9144292; 1 more
- Syp (Syncrip): enables, IDA (has input CycB; part of mRNA stabilization; has input loopin-1; has input CG3581) PMID:37882771
